Kinase: MAP2K4 (mitogen-activated protein kinase kinase 4)
Species: Homo sapiens
Database: KEA3, STRING library
Content: functional partners from STRING

Associated proteins (942):
A1BG-AS1, ABL1, ACKR2, ACKR4, ACO1, ACO2, ACVR1B, ACVR2A, ADAM10, ADGRB3, ADGRL3, ADORA3, ADRB2, AFF2, AGBL4, AGO2, AGTR1, AKAP12, AKR1B1, AKT1, AKT2, AKT3, ALB, ALDOB, ALK,
ANKK1, ANXA5, APAF1, APLNR, APP, AR, ARAF, ARHGAP5, ARHGDIB, ARHGEF5, ARHGEF7, ARID1A, ARID1B, ARID2, ARPC3, ARPC5, ARR3, ARRB1, ARRB2, ASCL1, ATF1, ATF2, ATF3, ATF6, ATF7,
ATL2, ATM, ATXN3, ATXN7, AURKA, AURKB, AURKC, AXIN1, AXIN2, AXL, BACE1, BACE2, BAG4, BARD1, BAX, BCAR1, BCL10, BCL2L1, BCL2L11, BDNF, BECN1, BFAR, BIRC2, BIRC3, BLNK,
BMF, BMP4, BMPR1A, BMPR2, BRAF, BRCA1, BRCA2, BRMS1, BRMS1L, BTK, BUB1B, CA2, CACNA1A, CAMK1, CAMK1D, CAMK1G, CAMK2A, CAMK2D, CAPN2, CAPN6, CARD11, CARD19, CASP1, CASP10, CASP2,
CASP3, CASP6, CASP7, CASP8, CASP9, CAT, CAV1, CBY1, CCDC9, CCL15, CCL2, CCL21, CCL23, CCL27, CCM2, CCN2, CCN5, CCNA2, CCNB1, CCND1, CCR10, CCR7, CD24, CD28, CD4,
CD40, CD40LG, CD44, CD63, CD80, CD82, CD86, CD8A, CDC25A, CDC25B, CDC25C, CDC26, CDC42, CDC42BPA, CDC42BPG, CDC7, CDH1, CDH13, CDH2, CDK1, CDK14, CDK16, CDK17, CDK18, CDK2,
CDK4, CDK5, CDK6, CDK7, CDK9, CDKN1A, CDKN1B, CDKN2A, CDKN2B, CDKN2C, CDRT15, CEBPA, CEBPB, CFL1, CFLAR, CFTR, CHEK2, CHRNA3, CHRNA5, CHUK, CLDN4, CNBD2, CNOT3, COL1A1, COL1A2,
COMT, COX11, CRADD, CREB1, CREB3, CREBBP, CRK, CRKL, CRLF3, CSK, CSMD1, CTCF, CTLA4, CTNNB1, CXCL1, CXCL10, CXCL12, CXCL8, CXCR2, CXCR4, CYCS, CYLC2, CYLD, CYP17A1, CYP19A1,
CYP1A1, CYP1B1, CYP2A6, CYP2E1, DAAM2, DALRD3, DAPK2, DAXX, DDIT3, DDX41, DECR1, DIABLO, DICER1, DLG4, DLK1, DOK2, DOK3, DOK4, DPH1, DROSHA, DSCR8, DSTYK, DUSP1, DUSP10, DUSP12,
DUSP16, DUSP19, DUSP2, DUSP22, DUSP3, DUSP4, DUSP5, DUSP6, DUSP7, DUSP8, DUSP9, DVL2, E2F2, ECE1, EDA, EDN1, EEF1G, EFNA4, EGF, EGFR, EGR1, EGR2, EIF2AK3, EIF4EBP1, ELAVL1,
EML4, EN2, EP300, EPCAM, EPHA1, EPHA3, EPHA4, EPHA5, EPHA6, EPHB2, EPHB6, EPO, EPOR, ERBB2, ERCC6, ERN1, ESR1, ETS1, EZH2, FABP4, FADD, FAF1, FAM89B, FANCC, FAS,
FASLG, FBP2, FBXO45, FBXW7, FCER1A, FCER1G, FCGR1BP, FCGR2A, FCGR2B, FCGR3A, FCRLA, FGR, FHIT, FLNA, FLNB, FLNC, FLT4, FN1, FOS, FOSB, FOSL1, FOSL2, FOXA1, FOXE1, FOXO1,
FOXO3, FRK, FTMT, FXN, FYN, FZD3, FZD4, GADD45A, GADD45B, GADD45G, GAL, GALNT12, GAPDH, GATA3, GATA4, GCH1, GEMIN5, GLDC, GLRX, GLYR1, GNA11, GNA15, GNAI1, GNAO1, GNAS,
GRB2, GREM1, GRIK2, GRM8, GRN, GSK3A, GSK3B, GSTM1, GSTM2, GUCY2F, H2AX, H3-7, HCK, HIC1, HIF1A, HMMR, HMOX1, HMOX2, HNRNPF, HNRNPL, HOXA2, HOXA9, HOXB2, HPGDS, HRAS,
HSP90AA1, HSPA1A, HSPA4, HSPA5, HSPB1, HSPB2, HSPB3, HTRA1, HUS1, ICAM1, IFNA17, IFNA2, IFNA21, IFNB1, IFNG, IGF1, IGF1R, IGF2, IGLL5, IKBKB, IKBKE, IKBKG, IL10, IL1B, IL1R1,
IL2, IL6, INS, IP6K1, IP6K3, IPMK, IRAK1, IRAK2, IRAK3, IRAK4, IRF3, IRF5, IRF6, IRF7, IRS1, ITCH, ITGA6, ITGAM, ITIH1, ITK, ITPKA, ITPKB, ITPKC, ITSN1, JAK1,
JAK2, JAK3, JUN, JUNB, JUND, KCNJ1, KDM6A, KIF3A, KISS1, KMT2B, KMT2C, KMT2D, KRAS, KSR1, KSR2, KTI12, LAMP5, LAMTOR3, LAPTM4B, LCK, LCN2, LGALS4, LIG4, LIMK1, LIMK2,
LLGL1, LMNA, LRP1B, LRP8, LRRC38, LRRK1, LRRK2, LSM1, LSP1, LTA, LYN, MACROD2, MAD1L1, MAD2L1, MADD, MAGEA6, MAGI3, MAP1B, MAP2K1, MAP2K2, MAP2K5, MAP2K6, MAP2K7, MAP3K1, MAP3K10,
MAP3K11, MAP3K12, MAP3K13, MAP3K14, MAP3K15, MAP3K19, MAP3K2, MAP3K20, MAP3K21, MAP3K3, MAP3K4, MAP3K5, MAP3K6, MAP3K7, MAP3K8, MAP3K9, MAP4K1, MAP4K2, MAP4K3, MAP4K4, MAP4K5, MAPK1, MAPK10, MAPK11, MAPK12,
MAPK13, MAPK14, MAPK15, MAPK3, MAPK4, MAPK6, MAPK7, MAPK8, MAPK8IP1, MAPK8IP2, MAPK8IP3, MAPK9, MAPKAP1, MAPKAPK2, MAPKAPK3, MAPKAPK5, MATK, MAX, MBP, MCF2, MCL1, MDK, MDM2, MDM4, MED23,
MEF2C, MEIS1, MEMO1, MET, MGAM, MICA, MIEN1, MIER3, MINK1, MKKS, MLH1, MLH3, MLKL, MMP1, MMP2, MMP3, MMP9, MOS, MPO, MS4A2, MSH2, MSH3, MSH6, MSN, MT-CO1,
MT-ND4, MTAP, MTOR, MUSK, MUTYH, MYC, MYCBP2, MYCL, MYD88, MYH1, MYH11, MYH4, MYH8, MYLK4, MYO1B, MYOD1, NAALADL2, NALCN, NAV2, NAV3, NBN, NBR1, NCK1, NCOA3, NCOR1,
NDRG1, NEDD4L, NEDD9, NEK10, NEK2, NEK3, NEK7, NEUROG2, NF1, NFE2L1, NFE2L2, NFIA, NFKB1, NFKB2, NFKBIA, NFKBIB, NFKBIL1, NGF, NGFR, NIM1K, NKX2-1, NME1, NMNAT1, NMNAT2, NOD1,
NOD2, NOS1, NOS2, NOTCH1, NOTCH2, NPDC1, NPHS1, NQO1, NQO2, NR2C1, NR2C2, NR3C1, NRAS, NTRK1, NTRK2, NTRK3, NUMBL, NUP98, NXPH2, OIP5, OPCML, OPRM1, OVCA2, OXSR1, PAICS,
PAK1, PAK2, PAK3, PALB2, PASK, PAX2, PAX6, PBK, PBRM1, PC, PDCD4, PDIK1L, PDK2, PDPK1, PEBP1, PGM1, PGR, PHKA1, PHKA2, PHKB, PHKG1, PHKG2, PHOX2B, PI3, PIK3CA,
PIK3CB, PIK3CG, PIK3R1, PIK3R2, PIM1, PIP5K1B, PKDCC, PKN1, PKN2, PKN3, PLA2G2A, PLA2G4A, PLCG2, PLEK, PLP2, PML, PMS1, PMS2, PNCK, POLD1, PPARG, PPARGC1A, PPM1A, PPM1B, PPM1D,
PPM1J, PPM1L, PPP1CB, PPP2CA, PPP2R1A, PPP2R2A, PPP2R2B, PPP2R3A, PPP2R5D, PPP3CA, PPP3CB, PPP4C, PPP5C, PPP6C, PRF1, PRKAA2, PRKACA, PRKACB, PRKACG, PRKAR1A, PRKAR1B, PRKAR2A, PRKAR2B, PRKCA, PRKCD,
PRKCE, PRKCH, PRKCI, PRKCQ, PRKCZ, PRKN, PRKRA, PRKX, PSEN1, PSMC6, PTDSS1, PTEN, PTGFR, PTGS2, PTK7, PTPA, PTPN1, PTPN11, PTPN13, PTPRD, PTPRK, PTPRR, PTS, PXN, RAC1,
RAC2, RAC3, RACK1, RAD51, RAD51B, RAD51C, RAF1, RAPGEF1, RASA1, RASGRP1, RASGRP4, RASSF1, RB1, RB1CC1, RBBP8, RCHY1, REL, RELA, RELB, RELN, REM1, RGS4, RGS7, RHO, RHOA,
RHOB, RHOC, RHOD, RHOG, RHOH, RIBC2, RIPK1, RIPK2, RIPK3, RIPK4, RNASEL, RNF38, RNF43, ROBO1, ROCK1, ROCK2, ROR2, RPLP1, RPS24, RPS27A, RPS28, RPS6KA1, RPS6KB1, RPS6KB2, RRAS2,
RRN3, RSPO2, RSU1, S100A4, S100B, S1PR1, SAG, SARM1, SCGB1D4, SCIN, SCNN1A, SELENOW, SEPTIN9, SERPINB5, SERPINE1, SESN3, SETD2, SF3B2, SFTPA2, SGK1, SGK2, SGK3, SH3BP5, SH3RF1, SH3RF2,
SHANK1, SHANK2, SHC1, SHH, SIRT1, SLC12A3, SLC16A4, SLC26A3, SLC2A4, SLC4A7, SLC67A1, SMAD2, SMAD3, SMAD4, SMAD6, SMAD7, SMARCA4, SMARCD1, SMN1, SMPD2, SNAI1, SNAI2, SNCA, SNRPB, SOD1,
SOD2, SOS1, SOX2, SOX4, SP1, SP4, SPAG9, SPRY2, SRC, SREBF1, SRRM1, STAT1, STAT3, STK11, STK17B, STK24, STK25, STK32A, STK32B, STK32C, STK38, STK4, STMN2, STUB1, STX17,
STYXL1, SUCLG1, SULT2B1, SUZ12, SYK, SYNE1, SYNGAP1, SYNJ2, SYT2, TAB1, TAB2, TAB3, TADA2A, TAOK1, TAOK2, TARBP2, TBK1, TBX3, TCIM, TCP11L2, TERT, TESK1, TFF2, TGFB1, TGFB2,
TGFBR1, TGFBR2, TGFBR3, TGM6, TIRAP, TLR1, TLR10, TLR2, TLR3, TLR4, TLR5, TLR6, TLR7, TLR8, TLR9, TMEM237, TNF, TNFRSF10A, TNFRSF13B, TNFRSF1A, TNFRSF1B, TNFRSF21, TNFSF11, TNIK, TNIP2,
TNNI3K, TNS1, TOLLIP, TOX3, TP53, TP73, TPK1, TRADD, TRAF1, TRAF2, TRAF3, TRAF4, TRAF5, TRAF6, TRH, TRIB1, TRIB2, TRIB3, TRPM6, TSC2, TSSK1B, TSSK2, TSSK4, TSSK6, TTPA,
TWSG1, TXK, TXN, TXNIP, TYK2, TYRO3, UBA52, UBB, UBC, UBE2D3, UBE2N, UBE2V1, UNC13D, UNG, VASP, VAV1, VCL, VEGFA, VEGFC, VEGFD, VIM, WDTC1, WNK2, WNT5A, WWOX,
XBP1, XIAP, YES1, YWHAE, YWHAZ, ZAP70, ZFP36, ZIM2, ZNF155, ZNF18, ZNF189, ZNF217, ZNF33A, ZNF622, ZNF703, ZNRF1, ZYX
